partial lipodystrophy
Homo sapiens, Alliance of Genome Resources disease annotations

A lipodystrophy that is characterized by partial loss of adipose tissue.

Identifier: DOID:0080299
Synonyms: APLD; Barraquer-Simons Syndrome; Lipodystrophy, Cephalothoracic Type; partial lipodystrophy, acquired; progressive partial lipodystrophy
Parent terms: is a lipodystrophy
Child terms with annotated genes: familial partial lipodystrophy (12)
Evidence codes: IAGP association of genotype and phenotype

Associated genes (1):
- LMNB2 (lamin B2): implicated, IAGP

Further genes annotated to more specific terms (11):
CIDEC, CAV1, NOTCH3, ZMPSTE24, PLIN1, PPARG, PLAAT3, LMNA, LIPE, ADRA2A, LMNB1
